microRNA set: GO0035246 peptidyl arginine n methylation
Species: Mus musculus
Database: miEAA, miRWalk GO mature

microRNAs (5):
mmu-miR-181a-5p, mmu-miR-15a-5p, mmu-miR-26a-5p, mmu-miR-425-5p, mmu-miR-9-5p
